protein neddylation
Xenopus laevis, Gene Ontology annotations

Covalent attachment of the ubiquitin-like protein NEDD8 (RUB1) to another protein.

Identifier: GO:0045116
Synonyms: RUB1-protein conjugation
Parent terms: is a protein modification by small protein conjugation
Aspect: biological process
Evidence codes: IEA electronic annotation; ISS sequence or structural similarity

Genes annotated directly (6):
- nae1.S (NEDD8 activating enzyme E1 subunit 1 S homeolog): acts upstream of or within, IEA; ISS
- uba3.L (ubiquitin like modifier activating enzyme 3 L homeolog): acts upstream of or within, IEA
- uba3.S (ubiquitin like modifier activating enzyme 3 S homeolog): acts upstream of or within, IEA
- ube2f.L (ubiquitin conjugating enzyme E2F (putative) L homeolog): acts upstream of or within, IEA
- ube2f.S (ubiquitin conjugating enzyme E2F (putative) S homeolog): acts upstream of or within, ISS; IEA
- ube2m.L (ubiquitin conjugating enzyme E2M L homeolog): acts upstream of or within, ISS; IEA
